chr6 3721301 3722003
Mus musculus, miEAA, miRBase Cluster precursor

microRNAs (2):
- mmu-mir-489
- mmu-mir-653
